# ubiquitin conjugating enzyme binding (GO:0031624)

Organism: Danio rerio
Source: FishEnrichr library GO Molecular Function 2018
Set type: genes annotated to a Gene Ontology molecular function

Genes (31):
ankib1a, ankib1b, arih1, arih1l, arih2, dcun1d1, dcun1d2a, dcun1d2b, dcun1d3, dcun1d4, dcun1d5, LOC100333926, LOC558876, LOC794117, lonrf1, prkn, rnf14, rnf144aa, rnf144ab, rnf144b, rnf19a, rnf19b, rnf217, si:ch1073-440b2, si:ch211-212k18,
si:ch211-278j3, si:ch211-284e13, siah1, siah2l, tollip, wu:fj30f06
